Disease: Parietal Foramina with Cleidocranial Dysplasia
Species: Homo sapiens
Database: Rat Genome Database disease ontology annotations
Identifier: DOID:9005263
Synonyms: PFMCCD
Parent terms: is a parietal foramina; is a cleidocranial dysplasia
Evidence codes: EXP inferred from experiment; IAGP association of genotype and phenotype

Genes annotated directly (1):
- MSX2 (msh homeobox 2): EXP from CTD; IAGP from ClinVar; IAGP from OMIM; 1 more
